Gene set: PMC10363146-41598 2023 38681 MOESM1 ESM.pdf-459-IRAK3 IRAK3
Species: Homo sapiens
Database: Enrichr library Rummagene kinases
Study: PMC10363146
Set type: gene sets mined from supplementary tables of open-access papers
Resource: https://rummagene.com/

Genes (26):
CHST11, ADAP2, CASP7, LZTS1, SULT1B1, SPRY2, HNRNPA1, MAPK6, CHD4, CEBPB, HNRNPA1L3, TRA2B, RASIP1, CSF1R, ZEB2, CFH, SULF1, HNRNPF, CGAS, HNRNPA1L2, FCER2, DDIT4, SAMSN1, SERPINB9, UBN1,
MAP4K4
